SLC4A4 (Homo sapiens): relations recorded in MSigDB transcription factor motif sets

SLC4A4 has its expression controlled by FOXO4; HNF1A; LEF1; MECOM; PAX4; POU2F1; TP53; VDR; ZHX2.